IL2 (Homo sapiens): relations recorded in curated interaction databases

IL2 interacts with BACH2 (IntAct) [PMID 18769450]; BHLHE22 (IntAct) [PMID 33179750]; CD53 (HPRD) [PMID 7963560]; CREM (IntAct) [PMID 17056544, 21976679]; DNMT3A (IntAct) [PMID 21976679]; FOS (IntAct) [PMID 20557936]; FOXH1 (IntAct) [PMID 33179750]; FOXK2 (HPRD) [PMID 9065434]; FOXP3 (IntAct) [PMID 23396208, 23543754, 25096571]; H4C1 (IntAct) [PMID 23543754]; H4C11 (IntAct) [PMID 23543754]; H4C12 (IntAct) [PMID 23543754]; H4C13 (IntAct) [PMID 23543754]; H4C14 (IntAct) [PMID 23543754]; H4C15 (IntAct) [PMID 23543754]; H4C16 (IntAct) [PMID 23543754]; H4C2 (IntAct) [PMID 23543754]; H4C3 (IntAct) [PMID 23543754]; H4C4 (IntAct) [PMID 23543754]; H4C5 (IntAct) [PMID 23543754]; H4C6 (IntAct) [PMID 23543754]; H4C8 (IntAct) [PMID 23543754]; H4C9 (IntAct) [PMID 23543754]; HDAC1 (IntAct) [PMID 17056544, 21976679]; IFNA1 (HPRD) [PMID 3262520].
IL2 interacts with IFNA13 (HPRD) [PMID 3262520]; IL17A (IntAct/BioGRID) [PMID 26186194, 28514442, 33961781]; IL2RA (BIND/IntAct/DIP/BioGRID/HPRD) [PMID 1993646, 2303462, 3116143, 6090949, 6815536, 7868880 and 13 more]; IL2RB (BIND/IntAct/DIP/HPRD) [PMID 2201821, 2303462, 2467293, 3080037, 3095922, 3116143 and 15 more]; IL2RG (IntAct/DIP/BioGRID/HPRD) [PMID 1631559, 7514277, 7681595, 8006584, 8049354, 8183373 and 7 more]; JUN (IntAct) [PMID 20557936]; JUNB (IntAct) [PMID 18769450]; KHSRP (BIND) [PMID 15175153]; NFATC1 (IntAct) [PMID 20557936]; NFATC2 (IntAct) [PMID 18769450, 20557936]; NGFR (HPRD) [PMID 1316918]; RELA (IntAct) [PMID 17056544, 18045535]; RPS3 (IntAct) [PMID 18045535]; RUNX1 (IntAct) [PMID 17377532, 22253733]; SHC1 (HPRD) [PMID 10662798]; TRIM28 (IntAct) [PMID 23543754]; ZFP90 (IntAct) [PMID 23543754].
IL2 is in a complex with IL2RA (CORUM) [PMID 2303462]; IL2RB (CORUM) [PMID 2303462].